# MARK1 (microtubule affinity regulating kinase 1)

Organism: Homo sapiens
Source: PTMsigDB
Category: kinase substrate sites from in vitro kinase-to-phosphosite screens

Substrates and sites (119):
- BAG2 (BAG cochaperone 2): S31
- CCT2 (chaperonin containing TCP1 subunit 2): S470
- CAPN1 (calpain 1): S474
- KIF1B (kinesin family member 1B): S1011
- CNPY2 (canopy FGF signaling regulator 2): S178
- CARS1 (cysteinyl-tRNA synthetase 1): S390
- EEA1 (early endosome antigen 1): S356
- KDM1A (lysine demethylase 1A): S126
- TRAP1 (TNF receptor associated protein 1): S308
- DIP2B (DIP2 acetate--CoA ligase B (putative)): S203
- HNRNPF (heterogeneous nuclear ribonucleoprotein F): S187
- STK24 (serine/threonine kinase 24): S388
- MAP3K7 (mitogen-activated protein kinase kinase kinase 7): S412
- ZC3HAV1 (zinc finger CCCH-type containing, antiviral 1): S492
- FASN (fatty acid synthase): S265
- FHL2 (four and a half LIM domains 2): S238
- LGALS3BP (galectin 3 binding protein): S444
- SNX2 (sorting nexin 2): S119
- BLVRA (biliverdin reductase A): S237
- PEA15 (proliferation and apoptosis adaptor protein 15): S116
- C1QBP (complement C1q binding protein): S213
- ZRANB2 (zinc finger RANBP2-type containing 2): S181
- APC (APC regulator of Wnt signaling pathway): S1760
- SPTAN1 (spectrin alpha, non-erythrocytic 1): S1530; S1286; S1211
- RNF20 (ring finger protein 20): S42
- CLTC (clathrin heavy chain): S1462
- PDXDC1 (pyridoxal dependent decarboxylase domain containing 1): S631
- SUB1 (SUB1 regulator of transcription): S58
- FLNA (filamin A): S2144; S2150
- BID (BH3 interacting domain death agonist): S124
- AK1 (adenylate kinase 1): S38
- MARK1 (microtubule affinity regulating kinase 1): S46; S611; S401; S590; S453; S377; S381; S566; S568; S571
- ARAF (A-Raf proto-oncogene, serine/threonine kinase): S157
- RPAP3 (RNA polymerase II associated protein 3): S481
- UBR7 (ubiquitin protein ligase E3 component n-recognin 7): S265
- SNU13 (small nuclear ribonucleoprotein 13): S122
- HSPB1 (heat shock protein family B (small) member 1): S176
- CNOT12 (CCR4-NOT transcription complex subunit 12): S1158
- DFFA (DNA fragmentation factor subunit alpha): S256; S257
- RPS7 (ribosomal protein S7): S4
- LMO7 (LIM domain 7): S1176; S370; S372
- RPS27A (ribosomal protein S27a): S57
- G3BP1 (G3BP stress granule assembly factor 1): S67
- RAB11FIP1 (RAB11 family interacting protein 1): S500
- PPP2R5A (protein phosphatase 2 regulatory subunit B'alpha): S472
- NXF1 (nuclear RNA export factor 1): S223
- NKRF (NFKB repressing factor): S618
- OSBP (oxysterol binding protein): S386
- CCT8 (chaperonin containing TCP1 subunit 8): S361
- MCMBP (minichromosome maintenance complex binding protein): S193
- ESF1 (ESF1 nucleolar pre-rRNA processing protein): S77
- APEH (acylaminoacyl-peptide hydrolase): S187
- ARFGAP3 (ARF GTPase activating protein 3): S411
- PI4KB (phosphatidylinositol 4-kinase beta): S413
- TCF20 (transcription factor 20): S1187
- NUFIP2 (nuclear FMR1 interacting protein 2): S655
- TMEM237 (transmembrane protein 237): S41
- CDC42BPB (CDC42 binding protein kinase beta): S474
- CPS1 (carbamoyl-phosphate synthase 1): S537
- PLIN3 (perilipin 3): S205; S167
- LAP3 (leucine aminopeptidase 3): S163; S149
- PRDX6 (peroxiredoxin 6): S186
- GAL (galanin and GMAP prepropeptide): S117
- MAP4K4 (mitogen-activated protein kinase kinase kinase kinase 4): S881
- EBNA1BP2 (EBNA1 binding protein 2): S264
- MGRN1 (mahogunin ring finger 1): S493
- OTUD4 (OTU deubiquitinase 4): S839
- PLS3 (plastin 3): S339
- FAM169A (family with sequence similarity 169 member A): S527
- TBC1D5 (TBC1 domain family member 5): S541
- MCM2 (minichromosome maintenance complex component 2): S170
- LDHB (lactate dehydrogenase B): S44
- LMNA (lamin A/C): S295
- RACGAP1 (Rac GTPase activating protein 1): S257
- PSMD2 (proteasome 26S subunit ubiquitin receptor, non-ATPase 2): S147
- ACTN1 (actinin alpha 1): S744
- LSR (lipolysis stimulated lipoprotein receptor): S337
- MTA2 (metastasis associated 1 family member 2): S54
- ERC1 (ELKS/RAB6-interacting/CAST family member 1): S800
- CLASP1 (cytoplasmic linker associated protein 1): S1129; S545
- PRRC2A (proline rich coiled-coil 2A): S458
- EPRS1 (glutamyl-prolyl-tRNA synthetase 1): S747
- HNRNPA2B1 (heterogeneous nuclear ribonucleoprotein A2/B1): S324
- ATP5IF1 (ATP synthase inhibitory factor subunit 1): S63
- SLC7A5 (solute carrier family 7 member 5): S35
- NUCLEOLIN (nucleolin multifunctional protein): S356
- PLPBP (pyridoxal phosphate binding protein): S244
- CDC42EP1 (CDC42 effector protein 1): S343
- ATXN3 (ataxin 3): S260
- SART1 (spliceosome associated factor 1, recruiter of U4/U6.U5 tri-snRNP): S378
- RBMX (RNA binding motif protein X-linked): S317
- CALU (calumenin): S69
- IQGAP1 (IQ motif containing GTPase activating protein 1): S482
- AMPD2 (adenosine monophosphate deaminase 2): S109
- PDIA4 (protein disulfide isomerase family A member 4): S468; S470
- USP8 (ubiquitin specific peptidase 8): S718
- PA2G4 (proliferation-associated 2G4): S383
- DAB2IP (DAB2 interacting protein): S554
- CCT3 (chaperonin containing TCP1 subunit 3): S420
- SLK (STE20 like kinase): S518
- RPRD1A (regulation of nuclear pre-mRNA domain containing 1A): S249
- RCN1 (reticulocalbin 1): S80
- ABCF1 (ATP binding cassette subfamily F member 1): S287
- AHNAK (AHNAK nucleoprotein): S220
- TUBB (tubulin beta class I): S40
- HSP90B1 (heat shock protein 90 beta family member 1): S447
- RBM39 (RNA binding motif protein 39): S314
- MSN (moesin): S468
- PEBP1 (phosphatidylethanolamine binding protein 1): S54
- PDCD4 (programmed cell death 4): S46
- RELCH (RAB11 binding and LisH domain, coiled-coil and HEAT repeat containing): S180
- LSM14B (LSM family member 14B): S165
- GOLGB1 (golgin B1): S1493
- NELFE (negative elongation factor complex member E): S140
- NT5C3A (5'-nucleotidase, cytosolic IIIA): S227
- GPS1 (G protein pathway suppressor 1): S479
- TNPO1 (transportin 1): S331
- CCDC6 (coiled-coil domain containing 6): S325
- PSME3IP1 (proteasome activator subunit 3 interacting protein 1): S17
